Organism: Homo sapiens
Source: Harmonizome dataset DisGeNET Gene-Phenotype Associations
Set type: phenotype
Association: gene-phenotype associations curated from genetic association studies
Measurement: genetic association by data aggregation from genome-wide association and other genetic association studies

Genes (152):
PEX10 COQ2 PLA2G6 CTC1 EXT1 OPN1MW CCR1 RNF113A KLRC4 ETHE1 EPCAM SPG11 PMS1 OPN1MW2 SOX10 OPA1 NDUFS7 ADD3 HTT SEMA4A POMT1 IFIH1 FUCA1 DNM1L SURF1
TMEM106B ERCC2 BMPR1A GM2A MLH1 TTPA SBF1 GMPPB MYORG HSPB1 AIMP1 HYCC1 SLC6A3 FAS MLH3 DNAJC6 SACS ATXN8 TBC1D24 EPRS1 RNASEH2B MAD2L1BP KRAS GRM1 BSCL2
COQ8A NKX6-2 KARS1 GTF2E2 MSH2 PSMB8 BCAP31 SETX HLA-B ATXN3 TPO EXT2 SQSTM1 CLPB CAMTA1 POMGNT1 PMS2 NEFL ITPR1 RNASEH1 RNASEH2C UBAC2 STAT4 FAN1 RNASEH2A
VWA3B TBP THG1L NDUFS2 KCNC3 PODXL ERLIN2 RTTN IL23R TTBK2 POMK SLC2A1 ALS2 MPLKIP KIF1B TGFBR2 PIK3CA TMEM240 IL10 NAGA SPG21 RPS20 FBXO7 IL12A LMNB1
PLEKHG4 MAPT C4A ALDH3A2 SLC12A5 ATXN2 MSH6 COA8 FUS PLP1 PRKRA KIF5A CTDP1 ERCC3 POMT2 L2HGDH GTF2H5 NDUFA13 TREX1 VPS13C PPP2R2B ADAR HSPB3 LOC101060233 IDUA
HSD17B4 C19orf12 SAMHD1 CAPN1 SIGMAR1 GBE1 ELOVL4 ATXN10 MORC2 ATXN7 TLR4 SLC25A15 SYNJ1 LY6E PANK2 FKRP MEFV PHYH SPTBN2 GAN SCN1B ERAP1 NALCN CYP27A1 HSPB2
RRM2B PEX7

Set: Pyramidal Sign
Link: https://www.disgenet.org/browser/0/1/0/C0234132
